# MP_ABNORMAL_CD4_NEGATIVE_NK_T_CELL_NUMBER

Organism: Mus musculus
Source: MSigDB 2026.2.Mm, Mammalian Phenotype Ontology

anomaly in the number of CD4-negative NK T cells

Members (22):
Hbs1l Gmds Dph6 Abcg8 Pip4p1 Clpp Pepd Gimap6 Cox14 Pdgfc Prkab1 Nub1 Mettl5 Bach2 Ube3c Arpc1b Tmprss6 Sik3 Cog6 Bahd1 Adrb3 Mettl6

Exact source: MP:0013509
